phenylalanine degradation III
Mus musculus, MouseCyc, ConsensusPathDB

Genes (6):
- Adh1 (alcohol dehydrogenase 1 (class I))
- Adh4 (alcohol dehydrogenase 4 (class II), pi polypeptide)
- Adh5 (alcohol dehydrogenase 5 (class III), chi polypeptide)
- Adh6b (alcohol dehydrogenase 6B (class V))
- Adh7 (alcohol dehydrogenase 7 (class IV), mu or sigma polypeptide)
- Tat (tyrosine aminotransferase)
